POL30
Saccharomyces cerevisiae, YeastEnrichr library PPI Hubs BioGRID 2018

Set type: interaction partners of the named gene

Genes (73):
MSH2, PMS1, REV7, UBP10, CYS4, NFI1, YEN1, RAD6, RPN11, REV3, DHH1, UNG1, POP2, PIF1, CTF18, ELG1, KIN2, CTF4, CAC2, RAD27, RFC1, RAD18, SSB2, SRS2, RRM3,
RFC5, RPC82, RTT109, CAK1, RTT106, MMS4, SAS4, UBE2I, MMS22, REV1, MSH6, MSH3, RPO31, RAD2, RFC4, KIN28, RAD30, UBC9, MUS81, POL30, PSF1, RAD5, RFC2, CDC9, SMT3,
IMD4, MCM10, RLF2, MKK2, RPT5, SIZ1, ELO2, DNA2, SAS5, POLH, ULS1, MGS1, APN2, RFC3, RAD51, SRO9, MLH1, POL32, CDC27, POL3, RAD54, SPT10, CKA1
